G83676GD
Homo sapiens, Harmonizome dataset GlyGen Glycosylated Proteins

Link: https://glygen.org/glycan/G83676GD
Set type: glycan
Association: protein-ligand (chemical) associations curated from protein association studies
Measurement: association by literature curation

Genes (8):
IGHG2, EPO, F13B, HJURP, AHSG, ALCAM, PTPRZ1, MMRN1
